diaphragmatic weakness
Homo sapiens, Harmonizome dataset HPO Gene-Disease Associations

A decrease in the strength of the diaphragm. (Human Phenotype Ontology, HP_0009113)

Link: http://compbio.charite.de/hpoweb/showterm?id=HP:0009113
Set type: phenotype
Association: gene-phenotype associations by mapping disease genes to disease phenotypes
Measurement: association by data aggregation

Genes (9):
BAG3, CPOX, GAA, HMBS, IGHMBP2, MEGF10, SLC52A3, TRPV4, TTN
